# Hypercalciuria, Childhood Idiopathic

Organism: Homo sapiens
Source: Rat Genome Database disease ontology annotations
Evidence codes: EXP inferred from experiment

Genes annotated directly (1):
- KL (klotho): EXP from CTD PMID:20394945

Identifier: DOID:9001035
Parent terms: is a Hypercalciuria
